Organism: Homo sapiens
Source: KEA3, The Kinase Library library
Content: substrates predicted from peptide-array kinase motifs

Predicted substrates (671):
GEMIN5, PPFIBP1, MAGED4B, SEC63, RREB1, ERICH1, SCRIB, TSR1, CPSF3, HDAC2, EIF5B, HMOX2, EIF3CL, EML6, ADIPOR1, SAFB, NACA2, USP39, WWC2, YLPM1, FYB1, GPATCH4, ATG9A, ZKSCAN1, CHD9,
GON4L, PTGES3, DHX57, CAMSAP3, GPAM, LRRFIP1, ATXN2, CLASP2, PRRC2C, EIF2S2, STRN4, FANCM, MTRES1, KIF1B, SENP2, PRDM4, GNL2, SF3A1, ARID4B, GTF2F1, MYH6, ATN1, VPS13A, CPSF2, TMX1,
CREB1, NUCKS1, BMS1, MYH2, PNISR, FAM234B, HS1BP3, TUBB3, IFFO1, CNOT12, FASN, GPATCH2, ZC3H18, CEP170, DMTF1, CCDC97, SKI, CDC34, RERE, EHD2, REEP3, TMPO, RNPS1, NADK2, MYBPC1,
RETREG3, PRPF40B, RCOR2, DNTTIP2, ZNF316, SECISBP2L, SP100, MAPK11, VAT1L, TCOF1, RELA, GTPBP4, FBXO46, INF2, GIGYF2, TJP2, NEK3, EXO1, DYNC2I1, MYH1, PUS1, TCF25, PAG1, CLNS1A, USP34,
DNAJC21, SH3PXD2A, ABCA2, CDC37, STK3, MIS18BP1, SNRNP70, CHD3, NUCLEOLIN, TFIP11, LARP7, NFATC4, SEPTIN9, STMN1, MYH9, GTF2I, BRWD1, EP400, CRYBG1, DDX41, SERPINC1, FAM13A, NOL8, NCOR1, BRF1,
CDC37L1, SNAPC5, PACSIN3, CTR9, SLC9A7, LAT2, MIER2, SZT2, LYN, TSR3, ERCC6, DOP1B, ESF1, ZFC3H1, CLGN, SUPT6H, CHRDL2, ARHGAP9, PTPN23, PAM, DNAJC1, POLR2E, ANKHD1, MPHOSPH10, KLHDC4,
SLA, HAUS7, SHTN1, SEL1L, VHL, CAVIN2, AKAP8, IL16, RILP, CLIC1, SPON1, CHD2, EPB41L1, SSTR5, MYBBP1A, LTV1, MYLK, TMX4, ITGA2, CHD8, TRIP12, SMARCA2, CAVIN3, MCM2, CFTR,
DIS3L2, RNF213, SNIP1, PLEKHG1, LCK, DLGAP4, CEBPZ, PIK3R1, CTDP1, SETD1A, BLOC1S3, RAD9A, RRP15, PRMT6, ZEB1, LRRC8D, CRNKL1, CHM, USP42, SURF6, MDN1, SAP30BP, SSH1, ENTR1, USP9X,
NAP1L4, SOX7, TP53BP1, ERBIN, NRCAM, MPHOSPH8, TRMT112, RABGAP1, WASHC2A, SFSWAP, EIF3C, NKX2-2, RBM33, TLE5, PRR12, CCAR2, MZF1, SMARCA4, CREBBP, SH3PXD2B, USO1, RAPH1, USP1, BCLAF1, COPB1,
MLXIP, ANTXR1, CALD1, MICALL2, GCOM1, EIF1AD, RETREG2, NRDC, MCM3, PDCL, SALL2, PATJ, POLR2M, AATF, RANBP3, NEK1, RNF7, EIF4G3, MAP1B, DENND2B, CIBAR1, TGS1, RIOK2, OSBPL10, HDLBP,
GGNBP2, PUS7, KTN1, XRN2, ZBTB2, KDM1A, IP6K2, SLC9A5, BPTF, WBP11, DNAJC2, A2M, KDM5A, EVA1B, FTO, KAT6B, SCAF8, M6PR, SAXO6, MDC1, NOP56, NCBP3, UVSSA, CAST, TCEAL2,
QSER1, HERC2, PCLO, SRRM2, OCLN, PRPF40A, EIF5, VCP, GAK, LARP1, NFKBIA, ENOX2, TPM2, ERICH4, CSTF3, PDAP1, TTF1, CAVIN4, TMEM51, VAMP8, TAOK3, IKBKB, OBSCN, PGRMC2, SEC62,
BRD9, PAPOLA, STK26, USP20, TADA3, RIOK3, TTN, PABPC1L2B, SPECC1L, ANKS3, IGF2R, HDAC1, NOM1, PLEKHF1, PLCH1, SLK, SERGEF, BABAM1, IGFBP2, ATP10A, OTUD4, PREX1, DNAJB2, PPP4R3B, RANBP2,
WDR44, IRAG1, TNRC18, RTN2, CIRSR, BZW1, ATRX, CREBZF, PSMD2, BRIP1, HJURP, ARHGAP29, MAP3K4, EIF2AK4, RPL22L1, PES1, SNRNP200, NAPG, TJP3, RRP1B, GOLM1, ZNF184, DLG2, TYSND1, MRPL1,
FKBP8, CBL, SLC18A1, ERCC6L2, CDC25B, NEMF, CPD, MSH6, FSD2, TBC1D2B, CCDC77, AQR, CLASP1, NIPBL, PHRF1, NRBP2, NPM1, POP5, MAPKBP1, FANCD2, CC2D1A, CCNF, MYO10, WDHD1, WASHC2C,
LLGL1, IGF2BP2, YIPF2, PPP4R3A, LIN37, WRNIP1, ISY1, RABL6, EEF1B2, PWP1, REEP2, STK4, GCFC2, HIVEP1, HNRNPUL2, CCAR1, RSF1, ARHGEF28, VRK3, SSRP1, HSP90B1, SMARCD3, SETD1B, TP53I13, NCAPD2,
DSG2, PLCL1, RPLP1, WNK1, DDX47, TAX1BP1, SLC4A2, RMDN3, DDX21, MFAP1, PRPF3, NOLC1, HDAC6, NES, ZEB2, SRPK1, OSBPL5, ZC3H8, MDM2, CASC3, HTATSF1, USP14, ZNF511-PRAP1, MYH4, NUDCD1,
ACBD5, CETN2, PCNP, JARID2, FBLN2, CHD1, PPP1R2, SLC35F6, KDM2A, NOA1, PURB, RFX3, MATR3, PJA1, MAP7D3, EIF2B5, BSN, RBBP6, DHX16, PHACTR4, MYH7, TTC4, ZNF106, COIL, WDR75,
MAP1A, WDR43, PHF14, SYNE2, TMEM45A, LEO1, G3BP1, SMARCC2, KDM4C, ITPRID2, NEFL, KRI1, PACC1, STIMATE-MUSTN1, NEB, DEK, MYH8, SGTA, PPP1R1B, PJA2, SFN, LIG1, FRA10AC1, WDR62, OSTF1,
XRN1, HRC, SUZ12, PRPF38A, DDX50, XPC, PELP1, RABGAP1L, FLVCR2, RPS6KB2, ZNF511, UBR5, DPY19L3, MYBL2, CLN3, RBPJ, SHPRH, EIF4G2, UBR4, SERPINA10, IWS1, HNF1B, NOL10, PABPC1L2A, ABCF3,
VTN, SET, GIT1, USP10, PAGR1, ZNF697, CCDC106, ANK2, PPP1R12A, KMT2B, PAF1, SUPT16H, SPAG9, BAZ1B, CERS2, SRRT, NPHP1, TOR1AIP1, MARCHF7, ZRANB2, HCK, LOC102724159, SCD5, ITGAL, ARHGEF26,
NBAS, MNMIP1, MYOM1, IRS4, GPATCH11, SVIL, RBM25, RPS18, MSL3, DTNBP1, CCNH, UBE2O, GOLGB1, MYH3, RET, UTP18, PRP4K, RPLP2, RBM20, MRE11, BRMS1, SOX13, GEMIN8, MAGED4, ABCC4,
ARID4A, RBM10, SLC6A15, FAM161A, PRKAA1, INO80, FBP2, CEP72, MRPS16, BNC2, UBTF, ZCRB1, EZR, PPP1R2B, CHD7, FGA, POLR3G, FOXK2, TPR, CENPU, RCOR1, SERBP1, PRCC, DMWD, HIRIP3,
RIC8A, NAA10, CADPS2, ILF3, TMEM115, USP16, SRCAP, TOP2A, SKA3, SMARCAD1, BCCIP, MIER1, HECTD1, SUDS3, MECP2, SMARCC1, TRIM33, F5, CHGB, SAMD14, TUBB1, STIMATE, TJP1, SPAG1, CAV1,
ADCY9, ICE1, FARP1, SNX19, RB1CC1, PRKDC, KAT6A, BOD1L1, USP47, PSMA3, POLR3GL, KCNMB4, WASF2, SAFB2, MGA, MLPH, SPEN, PAK2, JRKL, ZNF777, TRAF7, ARHGDIA, MAP4, ZFAND3, PHIP,
PWP2, ILF2, RUBCN, TPMT, PARD6G, SLC7A6OS, TACC1, NPM3, HP1BP3, ABT1, G3BP2, SLC12A7, RPLP0, XPO4, ACACA, SARNP, XRCC6, ZMYM2, EIF4G1, NKAPD1, BZW2, U2SURP, FTSJ3, NOP2, NAP1L1,
CHD4, TCF3, PCM1, AKAP12, CLPX, ZNF652, SENP6, MCCC1, ENAH, SMTNL2, MORC2, NACA, PRDM16, PBRM1, SCG2, NASP, HMGA1, ZDBF2, FAM169A, PAXBP1, SCAF11

Kinase: BMPR1B (bone morphogenetic protein receptor type 1B)
